Organism: Homo sapiens
Source: Human Protein Atlas (part 2 of 4)

Genes, continued:
ENSG00000203546 ENSG00000206549 ENSG00000239395 ENSG00000241489 ENSG00000244255 ENSG00000248235 ENSG00000248751 ENSG00000248993 ENSG00000249141 ENSG00000249209 ENSG00000249240 ENSG00000249319 ENSG00000249773 ENSG00000249967 ENSG00000250644 ENSG00000251012 ENSG00000251184 ENSG00000251537 ENSG00000251569 ENSG00000254706 ENSG00000255432 ENSG00000255439 ENSG00000255639 ENSG00000255730 ENSG00000255835
ENSG00000256349 ENSG00000256500 ENSG00000256514 ENSG00000256591 ENSG00000256646 ENSG00000256825 ENSG00000257390 ENSG00000257411 ENSG00000257767 ENSG00000257921 ENSG00000258311 ENSG00000258465 ENSG00000258691 ENSG00000258728 ENSG00000258989 ENSG00000259060 ENSG00000259066 ENSG00000259132 ENSG00000259171 ENSG00000259784 ENSG00000260007 ENSG00000260170 ENSG00000260371 ENSG00000260537 ENSG00000260643
ENSG00000260836 ENSG00000260861 ENSG00000260914 ENSG00000261717 ENSG00000261793 ENSG00000263020 ENSG00000264668 ENSG00000265118 ENSG00000265303 ENSG00000266202 ENSG00000266953 ENSG00000267140 ENSG00000267157 ENSG00000267168 ENSG00000267173 ENSG00000267179 ENSG00000267261 ENSG00000267318 ENSG00000267335 ENSG00000267360 ENSG00000267561 ENSG00000267618 ENSG00000267740 ENSG00000267748 ENSG00000267881
ENSG00000267952 ENSG00000268083 ENSG00000268133 ENSG00000268163 ENSG00000268361 ENSG00000268434 ENSG00000268465 ENSG00000268533 ENSG00000268643 ENSG00000268750 ENSG00000268790 ENSG00000268870 ENSG00000269026 ENSG00000269095 ENSG00000269533 ENSG00000269547 ENSG00000269590 ENSG00000269711 ENSG00000270249 ENSG00000270299 ENSG00000271254 ENSG00000271810 ENSG00000272104 ENSG00000272617 ENSG00000272772
ENSG00000272822 ENSG00000272980 ENSG00000273047 ENSG00000273049 ENSG00000273088 ENSG00000273154 ENSG00000273155 ENSG00000273171 ENSG00000273217 ENSG00000273291 ENSG00000273748 ENSG00000274175 ENSG00000274944 ENSG00000275674 ENSG00000275869 ENSG00000276302 ENSG00000278263 ENSG00000279073 ENSG00000279983 ENSG00000280571 ENSG00000280778 ENSG00000281039 ENSG00000281179 ENSG00000281613 ENSG00000282218
ENSG00000282278 ENSG00000282804 ENSG00000282988 ENSG00000283149 ENSG00000283189 ENSG00000283201 ENSG00000283208 ENSG00000283321 ENSG00000283782 ENSG00000283809 ENSG00000283952 ENSG00000284057 ENSG00000284292 ENSG00000284512 ENSG00000284554 ENSG00000284773 ENSG00000284931 ENSG00000284956 ENSG00000284969 ENSG00000285082 ENSG00000285085 ENSG00000285130 ENSG00000285245 ENSG00000285253 ENSG00000285283
ENSG00000285304 ENSG00000285330 ENSG00000285382 ENSG00000285404 ENSG00000285446 ENSG00000285471 ENSG00000285547 ENSG00000285585 ENSG00000285625 ENSG00000285655 ENSG00000285708 ENSG00000285733 ENSG00000285749 ENSG00000285772 ENSG00000285827 ENSG00000285837 ENSG00000285920 ENSG00000285953 ENSG00000286015 ENSG00000286022 ENSG00000286098 ENSG00000286143 ENSG00000286165 ENSG00000286185 ENSG00000286221
ENSG00000287856 ENSG00000288000 ENSG00000288520 ENSG00000288593 ENSG00000288636 ENSG00000288637 ENSG00000288671 ENSG00000288684 ENSG00000288796 ENSG00000288841 ENSG00000288914 ENSG00000289025 ENSG00000289027 ENSG00000289281 ENSG00000289282 ENSG00000289325 ENSG00000289346 ENSG00000289360 ENSG00000289490 ENSG00000289491 ENSG00000289653 ENSG00000289690 ENSG00000289692 ENSG00000289694 ENSG00000289697
ENSG00000289700 ENSG00000289710 ENSG00000289715 ENSG00000289722 ENSG00000289723 ENSG00000289724 ENSG00000289747 ENSG00000289760 ENSG00000289761 ENSG00000289763 ENSG00000289764 ENSG00000289766 ENSG00000289768 ENSG00000289791 ENSG00000289809 ENSG00000290149 ENSG00000290183 ENSG00000290184 ENSG00000290217 ENSG00000290315 ENSG00000290316 ENSG00000290317 ENSG00000290318 ENSG00000291239 ENSG00000291302
ENSG00000291303 ENSG00000291312 ENSG00000291313 ENSG00000291314 ENSG00000291315 ENTHD1 ENTPD4 ENTPD5 ENTPD6 ENTPD8 ENTR1 ENTREP2 ENY2 EOGT EOLA1 EOLA2 EOMES EP300 EP400 EPAS1 EPB41 EPB41L1 EPB41L2 EPB41L3 EPB41L4A
EPB41L4B EPB41L5 EPB42 EPC1 EPC2 EPCAM EPCIP EPDR1 EPG5 EPGN EPHA10 EPHA3 EPHA4 EPHA6 EPHA7 EPHA8 EPHB1 EPHB2 EPHB4 EPHB6 EPHX1 EPHX2 EPHX3 EPHX4 EPM2A
EPM2AIP1 EPN1 EPN2 EPN3 EPOP EPPIN EPPK1 EPRS1 EPS15 EPS15L1 EPS8 EPS8L1 EPS8L2 EPS8L3 EPSTI1 EPX ERAL1 ERAP1 ERAP2 ERAS ERBB2 ERBB3 ERBB4 ERBIN ERC1
ERC2 ERCC1 ERCC2 ERCC3 ERCC4 ERCC5 ERCC6 ERCC6L ERCC6L2 ERCC8 ERF ERFE ERFL ERG ERGIC2 ERH ERI1 ERI2 ERI3 ERICH1 ERICH2 ERICH3 ERICH4 ERICH5 ERICH6
ERICH6B ERLEC1 ERLIN1 ERLIN2 ERMAP ERMARD ERMN ERN1 ERN2 ERO1A ERO1B ERP27 ERP29 ERP44 ERRFI1 ERV3-1 ERVK3-1 ESCO1 ESCO2 ESD ESF1 ESPL1 ESPN ESPNL ESR1
ESR2 ESRP1 ESRP2 ESRRA ESRRB ESRRG ESS2 ESX1 ESYT1 ETAA1 ETDA ETDB ETDC ETF1 ETFA ETFB ETFBKMT ETFDH ETFRF1 ETHE1 ETNK1 ETNK2 ETNPPL ETS1 ETS2
ETV1 ETV2 ETV3 ETV3L ETV4 ETV5 ETV6 ETV7 EVA1A EVA1B EVA1C EVI5 EVI5L EVL EVPL EVPLL EVX1 EVX2 EWSR1 EXD1 EXD2 EXD3 EXO1 EXO5 EXOC1
EXOC1L EXOC2 EXOC3 EXOC3L1 EXOC3L2 EXOC3L4 EXOC4 EXOC5 EXOC6 EXOC6B EXOC7 EXOC8 EXOG EXOSC1 EXOSC10 EXOSC2 EXOSC3 EXOSC4 EXOSC5 EXOSC6 EXOSC7 EXOSC8 EXOSC9 EXPH5 EXT2
EXTL1 EXTL2 EXTL3 EYA1 EYA2 EYA3 EYA4 EYS EZH1 EZH2 EZHIP EZR F11 F13A1 F13B F2 F2R F2RL3 F8 F8A1 F8A2 F8A3 FA2H FAAH2 FAAP100
FAAP20 FAAP24 FABP1 FABP12 FABP2 FABP3 FABP4 FABP5 FABP6 FABP7 FABP9 FADD FADS1 FADS2 FADS3 FADS6 FAF1 FAF2 FAH FAHD1 FAHD2A FAHD2B FAIM FAM107A FAM107B
FAM110A FAM110B FAM110C FAM110D FAM111A FAM111B FAM114A1 FAM114A2 FAM117A FAM117B FAM120A FAM120AOS FAM120B FAM120C FAM124A FAM124B FAM131A FAM131B FAM131C FAM133A FAM133B FAM135A FAM135B FAM13A FAM13B
FAM13C FAM149A FAM149B1 FAM151A FAM151B FAM153A FAM156A FAM156B FAM161A FAM161B FAM162A FAM167A FAM167B FAM168A FAM168B FAM169A FAM170A FAM170B FAM171A1 FAM174B FAM174C FAM177A1 FAM177B FAM178B FAM181A
FAM181B FAM184A FAM184B FAM185A FAM186A FAM186B FAM193A FAM193B FAM194C FAM199X FAM204A FAM20A FAM20B FAM20C FAM216A FAM216B FAM217A FAM217B FAM219A FAM219B FAM220A FAM221A FAM221B FAM222A FAM222B
FAM227A FAM227B FAM228A FAM228B FAM229A FAM229B FAM234A FAM234B FAM236A FAM236B FAM236C FAM236D FAM237A FAM240A FAM240B FAM240C FAM241B FAM246A FAM246B FAM246C FAM24A FAM24B FAM25A FAM25C FAM25G
FAM32A FAM3A FAM3B FAM3C FAM3D FAM43A FAM43B FAM47A FAM47B FAM47C FAM47E FAM47E-STBD1 FAM50A FAM50B FAM53A FAM53B FAM53C FAM76A FAM76B FAM78A FAM78B FAM81A FAM81B FAM86B1 FAM86B2
FAM89A FAM89B FAM90A1 FAM90A10 FAM90A11 FAM90A12 FAM90A13 FAM90A14 FAM90A15 FAM90A16 FAM90A17 FAM90A18 FAM90A19 FAM90A20 FAM90A22 FAM90A23 FAM90A24 FAM90A26 FAM90A27P FAM90A3 FAM90A5 FAM90A7 FAM90A8 FAM90A9 FAM91A1
FAM9A FAM9B FAM9C FAN1 FANCA FANCB FANCC FANCD2 FANCD2OS FANCE FANCF FANCG FANCI FANCL FANCM FANK1 FAP FAR1 FAR2 FARP1 FARP2 FARS2 FARSA FARSB FAS
FASN FASTK FASTKD1 FASTKD2 FASTKD3 FASTKD4 FASTKD5 FAT1 FATE1 FAU FAXC FAXDC2 FBF1 FBL FBLIM1 FBLL1 FBLN1 FBLN2 FBLN5 FBLN7 FBN3 FBP1 FBP2 FBRS FBRSL1
FBXL12 FBXL13 FBXL14 FBXL15 FBXL16 FBXL17 FBXL18 FBXL19 FBXL2 FBXL20 FBXL22 FBXL3 FBXL4 FBXL5 FBXL6 FBXL7 FBXL8 FBXO10 FBXO11 FBXO15 FBXO16 FBXO17 FBXO2 FBXO21 FBXO22
FBXO24 FBXO25 FBXO27 FBXO28 FBXO3 FBXO30 FBXO31 FBXO32 FBXO33 FBXO34 FBXO36 FBXO38 FBXO39 FBXO4 FBXO40 FBXO41 FBXO42 FBXO43 FBXO44 FBXO45 FBXO46 FBXO47 FBXO48 FBXO5 FBXO6
FBXO7 FBXO8 FBXO9 FBXW10 FBXW10B FBXW11 FBXW12 FBXW2 FBXW4 FBXW5 FBXW7 FBXW8 FBXW9 FCAR FCER2 FCF1 FCGR2A FCGR3B FCGRT FCHO1 FCHO2 FCHSD1 FCHSD2 FCMR FCRL1
FCRL3 FCRL6 FCRLA FCRLB FCSK FDFT1 FDPS FDX1 FDX2 FDXACB1 FDXR FECH FEM1A FEM1B FEM1C FEN1 FER FERD3L FERMT1 FERMT2 FERMT3 FERRY3 FES FETUB FEV
FEZ1 FEZ2 FEZF1 FEZF2 FGB FGD1 FGD2 FGD3 FGD4 FGD5 FGD6 FGF1 FGF11 FGF12 FGF13 FGF14 FGF16 FGF2 FGF20 FGF6 FGF7 FGF8 FGF9 FGFR1 FGFR1OP2
FGFR2 FGFR3 FGFR4 FGFRL1 FGG FGGY FGR FH FHAD1 FHDC1 FHIP1A FHIP1B FHIP2A FHIP2B FHIT FHL1 FHL2 FHL3 FHL5 FHOD1 FHOD3 FIBCD1 FIBIN FIBP FICD
FIG4 FIGLA FIGN FIGNL1 FIGNL2 FILIP1 FILIP1L FIMP1 FIP1L1 FIRRM FIS1 FIZ1 FJX1 FKBP10 FKBP11 FKBP14 FKBP15 FKBP1A FKBP1B FKBP1C FKBP2 FKBP3 FKBP4 FKBP5 FKBP6
FKBP7 FKBP8 FKBP9 FKBPL FKRP FKTN FLACC1 FLAD1 FLCN FLG FLG2 FLI1 FLII FLNA FLNB FLNC FLOT1 FLOT2 FLRT2 FLT3LG FLT4 FLVCR2 FLYWCH1 FLYWCH2 FMC1
FMC1-LUC7L2 FMN1 FMN2 FMNL1 FMNL2 FMNL3 FMO2 FMO3 FMO5 FMOD FMR1 FN1 FN3K FN3KRP FNBP1 FNBP1L FNBP4 FNDC1 FNDC11 FNDC3A FNDC3B FNDC7 FNDC8 FNIP1 FNIP2
FNTA FNTB FOCAD FOLH1 FOLR2 FOS FOSB FOSL1 FOSL2 FOXA1 FOXA2 FOXA3 FOXB1 FOXB2 FOXC1 FOXC2 FOXD1 FOXD2 FOXD3 FOXD4 FOXD4L1 FOXD4L3 FOXD4L4 FOXD4L5 FOXD4L6
FOXE1 FOXE3 FOXF1 FOXF2 FOXG1 FOXH1 FOXI1 FOXI2 FOXI3 FOXJ1 FOXJ2 FOXJ3 FOXK1 FOXK2 FOXL1 FOXL2 FOXL2NB FOXL3 FOXM1 FOXN1 FOXN2 FOXN3 FOXN4 FOXO1 FOXO3
FOXO3B FOXO4 FOXO6 FOXP1 FOXP2 FOXP3 FOXP4 FOXQ1 FOXR1 FOXR2 FOXRED1 FOXRED2 FOXS1 FPGS FPGT FPGT-TNNI3K FRA10AC1 FRAS1 FRAT1 FRAT2 FREM1 FREY1 FRG1 FRG2 FRG2B
FRG2C FRK FRMD1 FRMD3 FRMD4A FRMD4B FRMD5 FRMD6 FRMD7 FRMD8 FRMPD1 FRMPD2 FRMPD3 FRMPD4 FRS2 FRS3 FRY FRYL FSAF1 FSBP FSCB FSCN1 FSCN2 FSCN3 FSD1
FSD1L FSD2 FSHR FSIP1 FSIP2 FST FSTL1 FSTL3 FSTL4 FTCD FTCDNL1 FTH1 FTHL17 FTL FTMT FTO FTSJ1 FTSJ3 FUBP1 FUBP3 FUCA1 FUCA2 FUNDC1 FUNDC2 FUOM
FUS FUT3 FUT6 FUT7 FUT8 FUZ FXN FXR1 FXR2 FXYD3 FYB1 FYB2 FYCO1 FYN FYRD1 FYTTD1 FZD10 FZD3 FZR1 G0S2 G2E3 G3BP1 G3BP2 G6PC2 G6PD
GAB1 GAB2 GAB3 GAB4 GABARAP GABARAPL1 GABARAPL2 GABBR2 GABPA GABPB1 GABPB2 GABRA1 GABRA2 GABRA5 GABRA6 GABRB1 GABRD GABRG2 GABRG3 GABRP GAD1 GAD2 GADD45A GADD45B GADD45G
GADD45GIP1 GADL1 GAGE1 GAGE10 GAGE12B GAGE12C GAGE12D GAGE12E GAGE12F GAGE12G GAGE12H GAGE12J GAGE13 GAGE2A GAK GAL3ST1 GAL3ST2 GAL3ST3 GAL3ST4 GALC GALE GALK1 GALK2 GALM GALNS
GALNT1 GALNT10 GALNT12 GALNT13 GALNT14 GALNT15 GALNT16 GALNT17 GALNT2 GALNT3 GALNT4 GALNT5 GALNT6 GALNT7 GALNT8 GALNT9 GALNTL6 GALT GAMT GAN GANAB GANC GAP43 GAPDH GAPDHS
GAPT GAPVD1 GAR1 GAREM1 GAREM2 GARIN1A GARIN1B GARIN2 GARIN3 GARIN4 GARIN5A GARIN5B GARIN6 GARNL3 GARRE1 GARS1 GART GAS1 GAS2 GAS2L1 GAS2L2 GAS2L3 GAS7 GASK1A GASK1B
GATA1 GATA2 GATA3 GATA4 GATA5 GATA6 GATAD1 GATAD2A GATAD2B GATB GATC GATD1 GATD3 GATM GBA1 GBA2 GBA3 GBE1 GBF1 GBGT1 GBP1 GBP2 GBP3 GBP4 GBP5
GBP6 GBP7 GBX1 GBX2 GCA GCAT GCC1 GCC2 GCDH GCFC2 GCGR GCH1 GCHFR GCK GCKR GCLC GCLM GCM1 GCM2 GCN1 GCNA GCNT1 GCNT2 GCNT3 GCNT4
GCNT7 GCOM1 GCSAM GCSAML GCSH GDA GDAP1 GDAP1L1 GDAP2 GDE1 GDF11 GDF9 GDI1 GDI2 GDNF GDPD3 GDPGP1 GEM GEMIN2 GEMIN4 GEMIN5 GEMIN6 GEMIN7 GEMIN8 GEN1
GET1 GET3 GET4 GFAP GFER GFI1 GFI1B GFM1 GFM2 GFOD1 GFOD2 GFPT1 GFPT2 GFRA1 GFRA2 GFRA4 GFUS GGA1 GGA2 GGA3 GGACT GGCT GGCX GGH GGN
GGNBP2 GGPS1 GGT1 GGT5 GGT6 GGT7 GGTA1 GGTLC1 GGTLC2 GGTLC3 GH1 GHDC GHRHR GHRL GID4 GID8 GIGYF1 GIGYF2 GIMAP2 GIMAP4 GIMAP6 GIMAP7 GIMAP8 GIMD1 GIN1
GINM1 GINS1 GINS2 GINS3 GINS4 GIPC1 GIPC2 GIPC3 GIPR GIT1 GIT2 GJC1 GK GK5 GKAP1 GLA GLB1 GLB1L GLB1L3 GLCCI1 GLCE GLDC GLDN GLE1 GLG1
GLI1 GLI2 GLI3 GLI4 GLIPR1 GLIPR1L2 GLIPR2 GLIS1 GLIS2 GLIS3 GLMN GLMP GLO1 GLOD4 GLOD5 GLRB GLRX GLRX2 GLRX3 GLRX5 GLS GLS2 GLT1D1 GLT6D1 GLT8D1
GLT8D2 GLTP GLUD1 GLUD2 GLUL GLYAT GLYATL1 GLYATL1B GLYATL2 GLYATL3 GLYCTK GLYR1 GM2A GMCL1 GMCL2 GMDS GMEB1 GMEB2 GMFB GMFG GMIP GML GMNC GMNN GMPPA
GMPPB GMPR GMPR2 GMPS GNA11 GNA12 GNA13 GNA14 GNA15 GNAI1 GNAI2 GNAI3 GNAL GNAO1 GNAQ GNAS GNAT1 GNAT2 GNAT3 GNAZ GNB1 GNB1L GNB2 GNB3 GNB4
GNB5 GNE GNG10 GNG11 GNG12 GNG13 GNG14 GNG2 GNG3 GNG4 GNG5 GNG5B GNG7 GNG8 GNGT1 GNGT2 GNL1 GNL2 GNL3 GNL3L GNLY GNMT GNPAT GNPDA1 GNPDA2
GNPNAT1 GNPTAB GNPTG GNS GOLGA1 GOLGA2 GOLGA3 GOLGA4 GOLGA5 GOLGA6A GOLGA6B GOLGA6C GOLGA6D GOLGA6L1 GOLGA6L10 GOLGA6L2 GOLGA6L22 GOLGA6L24 GOLGA6L25 GOLGA6L26 GOLGA6L4 GOLGA6L6 GOLGA6L7 GOLGA6L9 GOLGA7
GOLGA7B GOLGA8A GOLGA8B GOLGA8F GOLGA8G GOLGA8H GOLGA8J GOLGA8K GOLGA8M GOLGA8N GOLGA8O GOLGA8Q GOLGA8R GOLGA8S GOLGA8T GOLGB1 GOLM1 GOLM2 GOLPH3 GOLPH3L GON4L GON7 GOPC GORAB GORASP1
GORASP2 GOSR2 GOT1 GOT1L1 GOT2 GP2 GP6 GPA33 GPALPP1 GPANK1 GPAT2 GPAT4 GPATCH1 GPATCH11 GPATCH2 GPATCH2L GPATCH3 GPATCH4 GPATCH8 GPBP1 GPBP1L1 GPC1 GPC2 GPC5 GPC6
GPCPD1 GPD1 GPD1L GPD2 GPHN GPI GPIHBP1 GPKOW GPM6A GPN1 GPN2 GPN3 GPNMB GPR108 GPR132 GPR137 GPR146 GPR160 GPR162 GPR171 GPR19 GPRASP1 GPRASP2 GPRASP3 GPRC5A
GPRC5B GPRC5C GPRIN1 GPRIN2 GPRIN3 GPS1 GPS2 GPSM1 GPSM2 GPSM3 GPT GPT2 GPX1 GPX2 GPX3 GPX4 GPX8 GRAMD1A GRAMD1B GRAMD1C GRAMD2A GRAMD2B GRAMD4 GRAP GRAP2
GRAPL GRB10 GRB14 GRB2 GRB7 GREB1 GREB1L GREP1 GRHL1 GRHL2 GRHL3 GRHPR GRIA1 GRIA2 GRIA3 GRIA4 GRID2 GRID2IP GRIFIN GRIK2 GRIN2A GRIN2B GRINA GRIP1 GRIP2
GRIPAP1 GRK1 GRK2 GRK3 GRK4 GRK5 GRK6 GRK7 GRM2 GRM3 GRM4 GRM5 GRM7 GRM8 GRN GRP GRPEL1 GRPEL2 GRSF1 GRTP1 GRWD1 GRXCR1 GRXCR2 GSAP GSC
GSC2 GSDMA GSDMB GSDMC GSDMD GSDME GSE1 GSG1 GSK3A GSK3B GSKIP GSN GSPT1 GSPT2 GSR GSS GSTA1 GSTA2 GSTA3 GSTA4 GSTA5 GSTCD GSTK1 GSTM1 GSTM2
GSTM3 GSTM4 GSTM5 GSTO1 GSTO2 GSTP1 GSTT2 GSTT2B GSTT4 GSTZ1 GSX1 GSX2 GTF2A1 GTF2A1L GTF2A2 GTF2B GTF2E1 GTF2E2 GTF2F1 GTF2F2 GTF2H1 GTF2H2 GTF2H2C GTF2H3 GTF2H4
GTF2H5 GTF2I GTF2IRD1 GTF2IRD2 GTF2IRD2B GTF3A GTF3C1 GTF3C2 GTF3C3 GTF3C4 GTF3C5 GTF3C6 GTPBP1 GTPBP10 GTPBP2 GTPBP3 GTPBP4 GTPBP6 GTPBP8 GTSE1 GTSF1 GTSF1L GUCA1A GUCA1ANB-GUCA1A GUCA1B
GUCA1C GUCD1 GUCY1A1 GUCY1A2 GUCY1B1 GUF1 GUK1 GULP1 GUSB GVQW3 GXYLT1 GXYLT2 GYG1 GYG2 GYPB GYS1 GYS2 GZF1 GZMB GZMM H1-0 H1-1 H1-10 H1-2 H1-3
H1-4 H1-5 H1-6 H1-7 H1-8 H2AB1 H2AB2 H2AB3 H2AC1 H2AC11 H2AC12 H2AC13 H2AC14 H2AC15 H2AC16 H2AC17 H2AC18 H2AC19 H2AC20 H2AC21 H2AC25 H2AC4 H2AC6 H2AC7 H2AC8
H2AJ H2AL1Q H2AL3 H2AP H2AX H2AZ1 H2AZ2 H2BC1 H2BC10 H2BC11 H2BC12 H2BC12L H2BC13 H2BC14 H2BC15 H2BC17 H2BC18 H2BC21 H2BC26 H2BC3 H2BC4 H2BC5 H2BC6 H2BC7 H2BC8
H2BC9 H2BK1 H2BN1 H2BW1 H2BW2 H3-3A H3-3B H3-4 H3-5 H3-7 H3C1 H3C10 H3C11 H3C12 H3C13 H3C14 H3C15 H3C2 H3C3 H3C4 H3C6 H3C7 H3C8 H3Y1 H3Y2
H4C1 H4C11 H4C12 H4C13 H4C14 H4C15 H4C16 H4C2 H4C3 H4C4 H4C5 H4C6 H4C7 H4C8 H4C9 H6PD HAAO HABP2 HABP4 HACD1 HACD2 HACE1 HACL1 HACL2 HADH
HADHA HADHB HAGH HAGHL HAL HAND1 HAND2 HAO1 HAO2 HAP1 HAPSTR1 HAPSTR2 HARBI1 HARS1 HARS2 HAS1 HASPIN HAT1 HAUS1 HAUS2 HAUS3 HAUS4 HAUS5 HAUS6 HAUS7
HAUS8 HAVCR2 HAX1 HBA1 HBA2 HBB HBD HBE1 HBG1 HBG2 HBM HBP1 HBQ1 HBS1L HBZ HCCS HCFC1 HCFC1R1 HCFC2 HCG22 HCK HCLS1 HDAC1 HDAC10 HDAC11
HDAC2 HDAC3 HDAC4 HDAC5 HDAC6 HDAC7 HDAC8 HDAC9 HDC HDDC2 HDDC3 HDGF HDGFL1 HDGFL2 HDGFL3 HDHD2 HDHD3 HDHD5 HDIP1 HDLBP HDX HEATR1 HEATR3 HEATR4 HEATR5A
HEATR5B HEATR6 HEATR9 HEBP1 HEBP2 HECA HECTD1 HECTD2 HECTD3 HECTD4 HECW1 HECW2 HELB HELLS HELQ HELT HELZ HELZ2 HEMGN HEMK1 HEMK2 HENMT1 HEPN1 HERC1 HERC2
HERC3 HERC4 HERC6 HERPUD1 HERPUD2 HES1 HES2 HES3 HES4 HES5 HES6 HES7 HESX1 HEXA HEXB HEXD HEXIM1 HEXIM2 HEY1 HEY2 HEYL HFM1 HGD HGH1 HGS
HHAT HHEX HHLA2 HIBADH HIBCH HIC1 HIC2 HID1 HIF1A HIF1AN HIF3A HIGD1B HIKESHI HILPDA HINFP HINT1 HINT2 HINT3 HIP1 HIP1R HIPK1 HIPK3 HIPK4 HIRA HIRIP3
HIVEP1 HIVEP2 HIVEP3 HJURP HJV HK1 HK2 HK3 HKDC1 HLA-A HLA-B HLA-C HLA-DMA HLA-DMB HLA-DOA HLA-DOB HLA-DPA1 HLA-DQA1 HLA-DQB1 HLA-DQB2 HLCS HLF HLTF HLX HM13
HMBOX1 HMBS HMCES HMCN1 HMCN2 HMG20A HMG20B HMGA1 HMGA2 HMGB1 HMGB1P1 HMGB2 HMGB3 HMGB4 HMGCL HMGCLL1 HMGCR HMGCS1 HMGCS2 HMGN1 HMGN2 HMGN3 HMGN4 HMGN5 HMGXB3
HMGXB4 HMHB1 HMMR HMOX1 HMOX2 HMSD HMX1 HMX2 HMX3 HNF1A HNF1B HNF4A HNF4G HNMT HNRNPA0 HNRNPA1 HNRNPA1L2 HNRNPA1L3 HNRNPA2B1 HNRNPA3 HNRNPAB HNRNPC HNRNPCL1 HNRNPCL2 HNRNPCL3
HNRNPCL4 HNRNPD HNRNPDL HNRNPF HNRNPH1 HNRNPH2 HNRNPH3 HNRNPK HNRNPL HNRNPLL HNRNPM HNRNPR HNRNPU HNRNPUL1 HNRNPUL2 HOATZ HOGA1 HOMER1 HOMER2 HOMER3 HOMEZ HOOK1 HOOK2 HOOK3 HOPX
HORMAD1 HORMAD2 HOXA1 HOXA10 HOXA10-HOXA9 HOXA11 HOXA13 HOXA2 HOXA3 HOXA4 HOXA5 HOXA6 HOXA7 HOXA9 HOXB1 HOXB13 HOXB2 HOXB3 HOXB4 HOXB5 HOXB6 HOXB7 HOXB8 HOXB9 HOXC10
HOXC11 HOXC12 HOXC13 HOXC4 HOXC5 HOXC6 HOXC8 HOXC9 HOXD1 HOXD10 HOXD11 HOXD12 HOXD13 HOXD3 HOXD4 HOXD8 HOXD9 HP1BP3 HPCA HPCAL1 HPCAL4 HPD HPDL HPF1 HPGD
HPGDS HPN HPRT1 HPS1 HPS3 HPS4 HPS5 HPS6 HPSE2 HR HRAS HRC HRCT1 HRH1 HRK HRNR HROB HRURF HS1BP3 HS2ST1 HS3ST1 HS3ST2 HS3ST3A1 HS3ST3B1 HS3ST5
HS3ST6 HS6ST1 HS6ST2 HS6ST3 HSBP1 HSBP1L1 HSCB HSD11B1 HSD11B1L HSD17B1 HSD17B10 HSD17B11 HSD17B12 HSD17B13 HSD17B14 HSD17B2 HSD17B3 HSD17B4 HSD17B6 HSD17B7 HSD17B8 HSD3B1 HSD3B2 HSD3B7 HSDL1
HSDL2 HSF1 HSF2 HSF2BP HSF4 HSF5 HSFX1 HSFX2 HSFX3 HSFX4 HSFY1 HSFY2 HSH2D HSP90AA1 HSP90AB1 HSP90B1 HSPA12A HSPA12B HSPA13 HSPA14 HSPA1A HSPA1B HSPA1L HSPA2 HSPA4
HSPA4L HSPA5 HSPA6 HSPA8 HSPA9 HSPB1 HSPB2 HSPB3 HSPB6 HSPB7 HSPB8 HSPB9 HSPBAP1 HSPBP1 HSPD1 HSPE1 HSPE1-MOB4 HSPG2 HSPH1 HTATIP2 HTATSF1 HTD2 HTR1A HTR3B HTR3E
HTR4 HTRA1 HTT HUNK HUS1 HUS1B HUWE1 HVCN1 HYAL1 HYAL2 HYAL3 HYAL4 HYCC1 HYCC2 HYDIN HYI HYKK HYLS1 HYOU1 HYPK IAH1 IAPP IARS1 IARS2 IBA57
IBTK ICA1 ICA1L ICAM1 ICAM2 ICAM4 ICE1 ICE2 ICOSLG ID1 ID2 ID3 ID4 IDE IDH1 IDH2 IDH3A IDH3B IDH3G IDI1 IDI2 IDNK IDO1 IDO2 IDS
IDUA IER2 IER3 IER3IP1 IER5 IER5L IFFO1 IFFO2 IFI16 IFI27 IFI27L1 IFI27L2 IFI30 IFI35 IFI44 IFI44L IFIH1 IFIT1 IFIT1B IFIT2 IFIT3 IFIT5 IFITM3 IFNAR1 IFNAR2
IFNGR1 IFNLR1 IFRD1 IFRD2 IFT122 IFT140 IFT172 IFT20 IFT22 IFT25 IFT27 IFT38 IFT43 IFT46 IFT52 IFT54 IFT56 IFT57 IFT70A IFT70B IFT74 IFT80 IFT81 IFT88 IFTAP
IGBP1 IGBP1C IGDCC3 IGF1R IGF2BP1 IGF2BP2 IGF2BP3 IGF2R IGFALS IGFBP2 IGFBP3 IGFBP6 IGFL2 IGFL4 IGFLR1 IGFN1 IGHA1 IGHA2 IGHD1-1 IGHD1-14 IGHD1-20 IGHD1-26 IGHD1-7 IGHD1OR15-1A IGHD1OR15-1B
IGHD2-15 IGHD2-2 IGHD2-21 IGHD2-8 IGHD2OR15-2A IGHD2OR15-2B IGHD3-10 IGHD3-16 IGHD3-22 IGHD3-3 IGHD3-9 IGHD3OR15-3A IGHD3OR15-3B IGHD4-11 IGHD4-17 IGHD4-23 IGHD4-4 IGHD4OR15-4A IGHD4OR15-4B IGHD5-12 IGHD5-18 IGHD5-24 IGHD5-5 IGHD5OR15-5A IGHD5OR15-5B
IGHD6-13 IGHD6-19 IGHD6-25 IGHD6-6 IGHD7-27 IGHE IGHG1 IGHG2 IGHG3 IGHG4 IGHJ1 IGHJ2 IGHJ3 IGHJ4 IGHJ5 IGHJ6 IGHM IGHMBP2 IGHV1OR15-1 IGHV1OR15-9 IGHV1OR21-1 IGHV2OR16-5 IGHV3OR15-7 IGHV3OR16-10 IGHV3OR16-12
IGHV3OR16-13 IGHV3OR16-17 IGHV3OR16-8 IGHV3OR16-9 IGHV4OR15-8 IGHV8-51-1 IGIP IGKC IGKJ1 IGKJ2 IGKJ3 IGKJ4 IGKJ5 IGKV1OR2-108 IGKV2-40 IGKV2D-40 IGKV3OR2-268 IGLC1 IGLC2 IGLC3 IGLC7 IGLJ1 IGLJ2 IGLJ3 IGLJ4
IGLJ5 IGLJ6 IGLJ7 IGLL1 IGLL5 IGSF1 IGSF10 IGSF11 IGSF21 IGSF22 IGSF23 IGSF3 IGSF8 IGSF9B IHO1 IK IKBIP IKBKB IKBKE IKBKG IKZF1 IKZF2 IKZF3 IKZF4 IKZF5
IL10 IL11 IL12A IL12B IL12RB1 IL12RB2 IL13RA1 IL15 IL15RA IL16 IL17RD IL17RE IL17REL IL18 IL18BP IL18RAP IL1A IL1B IL1RAP IL1RN IL20RA IL23R IL24 IL25 IL27
IL2RG IL31RA IL32 IL33 IL33R IL34 IL36A IL36B IL36G IL36R IL36RN IL37 IL38 IL3RA IL40 IL4R IL5 IL5RA IL6 IL6R IL7R ILDR1 ILDR2 ILF2 ILF3
ILK ILKAP ILRUN IMMP1L IMMP2L IMMT IMP3 IMP4 IMPA1 IMPA2 IMPACT IMPDH1 IMPDH2 IMPG1 INA INAFM1 INAVA INCA1 INCENP INF2 ING1 ING2 ING3 ING4 ING5
INIP INKA1 INKA2 INMT INO80 INO80B INO80C INO80D INO80E INPP1 INPP4A INPP4B INPP5A INPP5B INPP5D INPP5E INPP5F INPP5J INPP5K INPPL1 INSC INSM1 INSM2 INSR INSYN1
INSYN2A INSYN2B INTS1 INTS10 INTS11 INTS12 INTS13 INTS14 INTS15 INTS2 INTS3 INTS4 INTS5 INTS6 INTS6L INTS7 INTS8 INTS9 INTU INVS IP6K1 IP6K2 IP6K3 IPCEF1 IPMK
IPO11 IPO13 IPO4 IPO5 IPO7 IPO8 IPO9 IPPK IQANK1 IQCB1 IQCC IQCE IQCF2 IQCF3 IQCF6 IQCH IQCJ IQCJ-SCHIP1 IQCK IQCM IQCN IQGAP1 IQGAP2 IQGAP3 IQSEC1
IQSEC2 IQSEC3 IQUB IRAG1 IRAG2 IRAK1 IRAK1BP1 IRAK2 IRAK3 IRAK4 IREB2 IRF1 IRF2 IRF2BP1 IRF2BP2 IRF2BPL IRF3 IRF4 IRF5 IRF6 IRF7 IRF8 IRF9 IRGC IRGM
IRGQ IRS1 IRS2 IRS4 IRX1 IRX2 IRX3 IRX4 IRX5 IRX6 ISCA1 ISCA2 ISCU ISG15 ISG20 ISG20L2 ISL1 ISL2 ISLR2 ISOC1 ISOC2 IST1 ISX ISY1 ISY1-RAB43
ISYNA1 ITCH ITFG1 ITFG2 ITGA2B ITGA3 ITGA4 ITGA6 ITGA9 ITGAE ITGAL ITGAM ITGAV ITGAX ITGB1 ITGB1BP1 ITGB1BP2 ITGB2 ITGB3 ITGB3BP ITGB4 ITGB5 ITGB7 ITGBL1 ITIH1
ITIH4 ITIH5 ITK ITM2A ITM2B ITM2C ITPA ITPK1 ITPKA ITPKB ITPKC ITPR1 ITPR2 ITPRID1 ITPRID2 ITSN1 ITSN2 IVD IVL IVNS1ABP IWS1 IZUMO1 IZUMO1R IZUMO4 JADE1
JADE2 JADE3 JAG1 JAGN1 JAK1 JAK2 JAK3 JAKMIP1 JAKMIP2 JAKMIP3 JAM3 JAML JARID2 JAZF1 JCAD JDP2 JHY JMJD1C JMJD4 JMJD6 JMJD7 JMJD7-PLA2G4B JMJD8 JMY JOSD1
JOSD2 JPH2 JPT1 JPT2 JRK JRKL JSRP1 JUN JUNB JUND JUP KALRN KANK1 KANK2 KANK3 KANK4 KANSL1 KANSL1L KANSL2 KANSL3 KANTR KARS1 KASH5 KAT14 KAT2A
KAT2B KAT5 KAT6A KAT6B KAT7 KAT8 KATNA1 KATNAL1 KATNAL2 KATNB1 KATNBL1 KATNIP KAZN KBTBD11 KBTBD12 KBTBD13 KBTBD2 KBTBD3 KBTBD4 KBTBD6 KBTBD7 KBTBD8 KCMF1 KCNA1 KCNA2
KCNAB1 KCNAB2 KCNAB3 KCNB1 KCNC1 KCNC3 KCNC4 KCND1 KCND2 KCNE3 KCNG1 KCNH1 KCNIP1 KCNIP2 KCNIP3 KCNIP4 KCNJ10 KCNJ11 KCNJ15 KCNJ16 KCNJ3 KCNK4 KCNK7 KCNMA1 KCNMB3
KCNN4 KCNQ1 KCNQ2 KCNQ5 KCNRG KCNS3 KCNT2 KCTD1 KCTD10 KCTD11 KCTD12 KCTD13 KCTD14 KCTD15 KCTD16 KCTD17 KCTD18 KCTD19 KCTD2 KCTD20 KCTD21 KCTD3 KCTD4 KCTD5 KCTD6
KCTD7 KCTD8 KCTD9 KDF1 KDM1A KDM1B KDM2A KDM2B KDM3A KDM3B KDM4A KDM4B KDM4C KDM4D KDM4E KDM4F KDM5A KDM5B KDM5C KDM5D KDM6A KDM6B KDM7A KDM8 KDSR
KEAP1 KEL KGD4 KHDC1 KHDC1L KHDC3L KHDC4 KHDRBS1 KHDRBS2 KHDRBS3 KHK KHNYN KHSRP KIAA0040 KIAA0232 KIAA0319L KIAA0408 KIAA0513 KIAA0586 KIAA0753 KIAA0825 KIAA0930 KIAA1143 KIAA1191 KIAA1210
KIAA1217 KIAA1328 KIAA1586 KIAA1614 KIAA1671 KIAA1755 KIAA1958 KIAA2012 KICS2 KIDINS220 KIF11 KIF12 KIF13A KIF13B KIF14 KIF15 KIF16B KIF17 KIF18A KIF18B KIF19 KIF1A KIF1B KIF1C KIF20A
KIF20B KIF21A KIF21B KIF22 KIF23 KIF24 KIF25 KIF26A KIF26B KIF27 KIF2A KIF2B KIF2C KIF3A KIF3B KIF3C KIF4A KIF4B KIF5A KIF5B KIF5C KIF6 KIF7 KIF9 KIFAP3
KIFBP KIFC1 KIFC2 KIFC3 KIN KIR2DL4 KIRREL2 KIT KITLG KIZ KLC1 KLC2 KLC3 KLC4 KLF1 KLF10 KLF11 KLF12 KLF13 KLF14 KLF15 KLF16 KLF17 KLF18 KLF2
KLF3 KLF4 KLF5 KLF6 KLF7 KLF8 KLF9 KLHDC1 KLHDC10 KLHDC2 KLHDC3 KLHDC4 KLHDC7A KLHDC7B KLHDC8A KLHDC8B KLHDC9 KLHL1 KLHL10 KLHL11 KLHL12 KLHL13 KLHL14 KLHL15 KLHL17
KLHL18 KLHL2 KLHL20 KLHL21 KLHL22 KLHL23 KLHL24 KLHL25 KLHL26 KLHL27 KLHL28 KLHL29 KLHL3 KLHL30 KLHL31 KLHL32 KLHL33 KLHL34 KLHL35 KLHL36 KLHL38 KLHL4 KLHL40 KLHL41 KLHL42
KLHL5 KLHL6 KLHL7 KLHL8 KLHL9 KLK11 KLK15 KLK2 KLK4 KLK6 KLK7 KLK8 KLKB1 KLLN KLRC1 KLRC2 KLRD1 KLRG1 KLRG2 KMT2A KMT2B KMT2C KMT2D KMT2E KMT5A
KMT5B KMT5C KNDC1 KNL1 KNOP1 KNSTRN KNTC1 KPLCE KPNA1 KPNA2 KPNA3 KPNA4 KPNA5 KPNA6 KPNA7 KPNB1 KPRP KPTN KRABD1 KRABD2 KRABD3 KRABD4 KRABD5 KRAS KRCC1
KREMEN2 KRI1 KRIT1 KRR1 KRT1 KRT10 KRT12 KRT13 KRT14 KRT15 KRT16 KRT17 KRT18 KRT19 KRT2 KRT20 KRT222 KRT23 KRT24 KRT25 KRT26 KRT27 KRT28 KRT3 KRT31
KRT32 KRT33A KRT33B KRT34 KRT35 KRT36 KRT37 KRT38 KRT39 KRT4 KRT40 KRT5 KRT6A KRT6B KRT6C KRT7 KRT71 KRT72 KRT73 KRT74 KRT75 KRT76 KRT77 KRT78 KRT79
KRT8 KRT80 KRT81 KRT82 KRT83 KRT84 KRT85 KRT86 KRT9 KRTAP1-1 KRTAP1-3 KRTAP1-4 KRTAP1-5 KRTAP10-1 KRTAP10-10 KRTAP10-11 KRTAP10-12 KRTAP10-2 KRTAP10-3 KRTAP10-4 KRTAP10-5 KRTAP10-6 KRTAP10-7 KRTAP10-8 KRTAP10-9
KRTAP11-1 KRTAP12-1 KRTAP12-2 KRTAP12-3 KRTAP12-4 KRTAP13-1 KRTAP13-2 KRTAP13-3 KRTAP13-4 KRTAP15-1 KRTAP16-1 KRTAP17-1 KRTAP19-1 KRTAP19-2 KRTAP19-3 KRTAP19-4 KRTAP19-5 KRTAP19-6 KRTAP19-7 KRTAP19-8 KRTAP2-1 KRTAP2-2 KRTAP2-3 KRTAP2-4 KRTAP20-1
KRTAP20-2 KRTAP20-3 KRTAP20-4 KRTAP21-1 KRTAP21-2 KRTAP21-3 KRTAP22-1 KRTAP22-2 KRTAP23-1 KRTAP24-1 KRTAP25-1 KRTAP26-1 KRTAP27-1 KRTAP29-1 KRTAP3-1 KRTAP3-2 KRTAP3-3 KRTAP4-1 KRTAP4-11 KRTAP4-12 KRTAP4-16 KRTAP4-2 KRTAP4-3 KRTAP4-4 KRTAP4-5
KRTAP4-6 KRTAP4-7 KRTAP4-8 KRTAP4-9 KRTAP5-1 KRTAP5-10 KRTAP5-11 KRTAP5-2 KRTAP5-3 KRTAP5-4 KRTAP5-5 KRTAP5-6 KRTAP5-7 KRTAP5-8 KRTAP5-9 KRTAP6-1 KRTAP6-2 KRTAP6-3 KRTAP7-1 KRTAP8-1 KRTAP9-1 KRTAP9-2 KRTAP9-3 KRTAP9-4 KRTAP9-6
KRTAP9-7 KRTAP9-8 KRTAP9-9 KRTCAP3 KSR1 KSR2 KTI12 KTN1 KXD1 KY KYAT1 KYAT3 KYNU L1CAM L1TD1 L2HGDH L3HYPDH L3MBTL1 L3MBTL2 L3MBTL3 L3MBTL4 LACC1 LACRT LACTB LACTB2
LACTBL1 LAD1 LAG3 LAGE3 LAIR1 LAIR2 LAMA2 LAMA3 LAMA4 LAMA5 LAMB1 LAMB2 LAMB3 LAMB4 LAMC1 LAMC3 LAMP3 LAMTOR1 LAMTOR2 LAMTOR3 LAMTOR4 LAMTOR5 LANCL1 LANCL2 LANCL3
LAP3 LARGE1 LARGE2 LARP1 LARP1B LARP4 LARP4B LARP6 LARP7 LARS1 LARS2 LAS1L LASP1 LASP1NB LAT LAT2 LATS1 LATS2 LAYN LBH LBHD1 LBHD2 LBR LBX1 LBX2
LCA5 LCA5L LCAT LCE1A LCE1B LCE1C LCE1D LCE1E LCE1F LCE2A LCE2B LCE2C LCE2D LCE3A LCE3B LCE3C LCE3D LCE3E LCE4A LCE5A LCE6A LCE7A LCK LCMT1 LCMT2
LCN12 LCN6 LCN8 LCNL1 LCOR LCORL LCP1 LCP2 LDAF1 LDAH LDB1 LDB2 LDB3 LDHA LDHAL6A LDHAL6B LDHB LDHC LDHD LDLR LDLRAD1 LDLRAD4 LDLRAP1 LDOC1 LECT2
LEF1 LEKR1 LELP1 LEMD1 LEMD2 LENEP LENG1 LENG8 LENG9 LEO1 LEPROT LETM2 LETMD1 LEUTX LFNG LGALS1 LGALS12 LGALS13 LGALS14 LGALS16 LGALS2 LGALS3 LGALS4 LGALS7 LGALS7B
LGALS8 LGALS9 LGALS9B LGALS9C LGALSL LGI1 LGI3 LGI4 LGMN LGR4 LGR6 LGSN LHCGR LHPP LHX1 LHX2 LHX3 LHX4 LHX5 LHX6 LHX8 LHX9 LIAS LIAT1 LIF
LIFR LIG1 LIG3 LIG4 LILRA2 LILRB4 LIMA1 LIMCH1 LIMD1 LIMD2 LIME1 LIMK1 LIMK2 LIMS1 LIMS2 LIMS3 LIMS4 LIN28A LIN28B LIN37 LIN52 LIN54 LIN7A LIN7B LIN7C
LIN9 LINC02218 LINGO1 LINGO2 LINS1 LIPA LIPE LIPG LIPH LIPJ LIPM LIPT1 LIPT2 LITAF LITAFD LIX1 LIX1L LKAAEAR1 LLGL1 LLGL2 LLPH LMAN1L LMAN2 LMCD1 LMLN
LMNA LMNB1 LMNB2 LMNTD1 LMNTD2 LMO1 LMO2 LMO3 LMO4 LMO7 LMOD1 LMOD2 LMOD3 LMTK1 LMTK3 LMX1A LMX1B LNP1 LNPK LNX1 LNX2 LOC100288966 LOC102723502 LOC102723971 LOC105377203
LOC112267897 LOC112694756 LOC114841035 LOC122319696 LOC122394732 LOC122455340 LOC122455342 LOC122526780 LOC122539214 LOC127898562 LOC127898563 LOC127903862 LOC127933115 LOC128031832 LOC128031834 LOC128031835 LOC128031836 LOC128031837 LOC128071544 LOC128071545 LOC128071547 LOC128092246 LOC128092247 LOC128092248 LOC128092250
LOC128092251 LOC128092252 LOC128092253 LOC128125814 LOC128125817 LOC128125818 LOC128125822 LOC128462377 LOC128706666 LOC647264 LOC728743 LOC730098 LONP1 LONP2 LONRF1 LONRF2 LONRF3 LORICRIN LOX LOXHD1 LOXL2 LOXL3 LPA LPAR2 LPAR4
LPCAT2 LPIN1 LPIN2 LPIN3 LPL LPO LPP LPXN LRAT LRATD1 LRATD2 LRBA LRCH1 LRCH2 LRCH3 LRCH4 LRFN4 LRFN5 LRGUK LRIF1 LRIG3 LRMDA LRP1 LRP11 LRP1B
LRP2 LRP2BP LRP3 LRP4 LRP5 LRP6 LRP8 LRPAP1 LRPPRC LRR1 LRRC1 LRRC10 LRRC10B LRRC14 LRRC14B LRRC18 LRRC2 LRRC20 LRRC23 LRRC27 LRRC28 LRRC30 LRRC31 LRRC32 LRRC34
LRRC36 LRRC37A2 LRRC37A3 LRRC37B LRRC39 LRRC3B LRRC4 LRRC40 LRRC41 LRRC42 LRRC43 LRRC45 LRRC46 LRRC47 LRRC49 LRRC4B LRRC4C LRRC51 LRRC56 LRRC57 LRRC58 LRRC59 LRRC61 LRRC63 LRRC69
LRRC7 LRRC70 LRRC71 LRRC72 LRRC73 LRRC74A LRRC74B LRRC74BNL LRRC75A LRRC75B LRRC8D LRRC8E LRRC9 LRRCC1 LRRD1 LRRFIP1 LRRFIP2 LRRIQ1 LRRIQ3 LRRIQ4 LRRK1 LRRK2 LRRN3 LRRN4 LRRTM1
LRRTM2 LRRTM4 LRSAM1 LRTM2 LRTOMT LRWD1 LSAMP LSG1 LSM1 LSM10 LSM11 LSM12 LSM14A LSM14B LSM2 LSM3 LSM4 LSM5 LSM6 LSM7 LSM8 LSP1 LSR LSS LST1
LTA4H LTAP1 LTB LTBP1 LTBP2 LTBP3 LTBP4 LTBR LTF LTK LTN1 LTO1 LTV1 LUC7L LUC7L2 LUC7L3 LURAP1 LURAP1L LUZP1 LUZP2 LUZP4 LVRN LXN LY6E LY6G5B
LY6G5C LY6G6D LY6H LY6L LYAR LYL1 LYLDT1 LYN LYNX1 LYNX1-SLURP2 LYPD1 LYPD2 LYPD4 LYPD5 LYPD6B LYPLA1 LYPLA2 LYPLAL1 LYRM1 LYRM2 LYRM4 LYRM7 LYRM9 LYSMD1 LYSMD2
LYSMD3 LYSMD4 LYST LYZL1 LYZL2 LYZL6 LZIC LZTFL1 LZTR1 LZTS1 LZTS2 LZTS3 M1AP M6PR MAB21L1 MAB21L2 MAB21L3 MAB21L4 MACC1 MACF1 MACIR MACROD1 MACROD2 MACROH2A1 MACROH2A2
MAD1L1 MAD2L1 MAD2L1BP MAD2L2 MADD MAEA MAEL MAF MAF1 MAFA MAFB MAFF MAFG MAFIP MAFK MAG MAGEA1 MAGEA10 MAGEA11 MAGEA12 MAGEA2 MAGEA2B MAGEA3 MAGEA4 MAGEA6
MAGEA8 MAGEA9 MAGEA9B MAGEB1 MAGEB10 MAGEB16 MAGEB17 MAGEB18 MAGEB2 MAGEB3 MAGEB4 MAGEB5 MAGEB6 MAGEB6B MAGEC1 MAGEC2 MAGEC3 MAGED1 MAGED2 MAGED4 MAGED4B MAGEE1 MAGEE2 MAGEF1 MAGEL2
MAGI1 MAGI2 MAGI3 MAGIX MAGOH MAGOHB MAGT1 MAIP1 MAJIN MAK MAK16 MALL MALRD1 MALSU1 MALT1 MAML1 MAML2 MAML3 MAMLD1 MAMSTR MAN1A2 MAN1C1 MAN2A2 MAN2B1 MAN2C1

Gene class: Predicted intracellular proteins
